Organism: Caenorhabditis elegans
Source: Alliance of Genome Resources disease annotations
Evidence codes: IEA electronic annotation; IMP mutant phenotype

Associated genes (174):
- cyp-13A5: marker via orthology, IEA based on Cyp3a23-3a1 (Rno)
- gpx-4: marker via orthology, IEA based on Gpx3 (Rno)
- ctl-2: marker via orthology, IEA based on CAT (Hsa)
- npr-28: implicated via orthology, IEA based on OPRK1 (Hsa); IEA based on OPRM1 (Hsa)
- gly-10: implicated, IMP (ok2439) PMID:38362034
- mua-6: marker via orthology, IEA based on Nefl (Rno)
- cyp-14A5: marker via orthology, IEA based on Cyp2b1 (Rno), Cyp2c11 (Rno), Cyp2d1 (Rno), Cyp2e1 (Rno)
- lgc-10: implicated via orthology, IEA based on HTR3B (Hsa)
- cyp-13A1: marker via orthology, IEA based on Cyp3a23-3a1 (Rno)
- inx-20: implicated via orthology, IEA based on PANX1 (Hsa)
- ser-2: implicated via orthology, IEA based on HTR1A (Hsa)
- cyp-14A4: marker via orthology, IEA based on Cyp2b1 (Rno), Cyp2c11 (Rno), Cyp2d1 (Rno), Cyp2e1 (Rno)
- cyp-34A8: marker via orthology, IEA based on Cyp2b1 (Rno), Cyp2c11 (Rno), Cyp2d1 (Rno), Cyp2e1 (Rno)
- asp-16 (Peptidase A1 domain-containing protein): marker via orthology, IEA based on REN (Hsa)
- asp-17: marker via orthology, IEA based on REN (Hsa)
- cyp-14A3: marker via orthology, IEA based on Cyp2d1 (Rno)
- cyp-33C7: marker via orthology, IEA based on Cyp2b1 (Rno), Cyp2c11 (Rno), Cyp2d1 (Rno), Cyp2e1 (Rno)
- lad-2: marker via orthology, IEA based on L1cam (Rno)
- cyp-33B1: marker via orthology, IEA based on Cyp2b1 (Rno), Cyp2c11 (Rno), Cyp2d1 (Rno), Cyp2e1 (Rno)
- cyp-13A3: marker via orthology, IEA based on Cyp3a23-3a1 (Rno)
- cyp-13A6: marker via orthology, IEA based on Cyp3a23-3a1 (Rno)
- cyp-14A1: marker via orthology, IEA based on Cyp2b1 (Rno), Cyp2c11 (Rno), Cyp2d1 (Rno), Cyp2e1 (Rno)
- lgc-11: implicated via orthology, IEA based on HTR3B (Hsa)
- glr-1: implicated, IMP (n2461) PMID:38362034
- inx-10: implicated via orthology, IEA based on PANX1 (Hsa)
- unc-40: implicated, IMP (e271) PMID:38362034
- dop-3: implicated via orthology, IEA based on DRD2 (Hsa)
- fzo-1: marker via orthology, IEA based on Mfn2 (Rno)
- asp-5: marker via orthology, IEA based on REN (Hsa)
- dop-1: marker via orthology, IEA based on Drd1 (Rno) | implicated via orthology, IEA based on Dop1R1 (Dme)
- cyp-13A4: marker via orthology, IEA based on Cyp3a23-3a1 (Rno)
- unc-63: implicated via orthology, IEA based on CHRNB3 (Hsa) | marker via orthology, IEA based on Chrnb3 (Rno)
- cyp-33A1: marker via orthology, IEA based on Cyp2b1 (Rno), Cyp2c11 (Rno), Cyp2d1 (Rno), Cyp2e1 (Rno)
- cyp-33C5: marker via orthology, IEA based on Cyp2b1 (Rno), Cyp2c11 (Rno), Cyp2d1 (Rno), Cyp2e1 (Rno)
- cyp-35A1 (CYtochrome P450 family): marker via orthology, IEA based on Cyp2b1 (Rno), Cyp2c11 (Rno), Cyp2d1 (Rno), Cyp2e1 (Rno)
- cyp-35A3: marker via orthology, IEA based on Cyp2b1 (Rno), Cyp2c11 (Rno), Cyp2d1 (Rno), Cyp2e1 (Rno)
- cyp-35A4: marker via orthology, IEA based on Cyp2b1 (Rno), Cyp2c11 (Rno), Cyp2d1 (Rno), Cyp2e1 (Rno)
- npr-12: implicated via orthology, IEA based on Npy1r (Rno)
- mod-5: implicated via orthology, IEA based on SLC6A4 (Hsa); IEA based on SLC6A4 (Hsa), SerT (Dme), Slc6a4 (Rno)
- cyp-35B2: marker via orthology, IEA based on Cyp2b1 (Rno), Cyp2c11 (Rno), Cyp2d1 (Rno), Cyp2e1 (Rno)
- cyp-34A7: marker via orthology, IEA based on Cyp2b1 (Rno), Cyp2c11 (Rno), Cyp2d1 (Rno), Cyp2e1 (Rno)
- cyp-33C1: marker via orthology, IEA based on Cyp2b1 (Rno), Cyp2c11 (Rno), Cyp2d1 (Rno), Cyp2e1 (Rno)
- cyp-34A10: marker via orthology, IEA based on Cyp2b1 (Rno), Cyp2c11 (Rno), Cyp2d1 (Rno), Cyp2e1 (Rno)
- cdka-1: marker via orthology, IEA based on Cdk5r1 (Rno)
- cyp-33E2: marker via orthology, IEA based on Cyp2b1 (Rno), Cyp2c11 (Rno), Cyp2d1 (Rno), Cyp2e1 (Rno)
- lgc-36: implicated via orthology, IEA based on GABRA5 (Hsa)
- inx-2: implicated via orthology, IEA based on PANX1 (Hsa)
- clhm-1: implicated via orthology, IEA based on Calhm2 (Mmu)
- hda-4: marker via orthology, IEA based on Hdac5 (Rno)
- dop-2: implicated via orthology, IEA based on DRD2 (Hsa) | marker via orthology, IEA based on Drd2 (Rno)
- cyp-34A2: marker via orthology, IEA based on Cyp2b1 (Rno), Cyp2c11 (Rno), Cyp2d1 (Rno), Cyp2e1 (Rno)
- npr-19: implicated, IMP (ok2068) PMID:38362034
- cyp-13B1 (Putative cytochrome P450 cyp-13B1): marker via orthology, IEA based on Cyp3a23-3a1 (Rno)
- cha-1 (Choline O-acetyltransferase): marker via orthology, IEA based on Chat (Rno)
- ttx-3: implicated, IMP (ot22) PMID:38362034
- tbh-1: marker via orthology, IEA based on Dbh (Rno)
- cpx-1 (Putative complexin-1): implicated, IMP (ok1552) PMID:38362034
- cyp-35B3: marker via orthology, IEA based on Cyp2b1 (Rno), Cyp2c11 (Rno), Cyp2d1 (Rno), Cyp2e1 (Rno)
- lgc-5: implicated via orthology, IEA based on HTR3B (Hsa)
- cyp-13A10: marker via orthology, IEA based on Cyp3a23-3a1 (Rno)
- tph-1 (Biopterin-dependent aromatic amino acid hydroxylase family profile domain-containing protein): implicated via orthology, IEA based on TPH1 (Hsa) | marker via orthology, IEA based on Tph1 (Rno), Tph2 (Rno)
- inx-15: implicated via orthology, IEA based on PANX1 (Hsa)
- npr-32: implicated via orthology, IEA based on OPRK1 (Hsa)
- octr-1: implicated via orthology, IEA based on Adra2a (Rno)
- ced-9: marker via orthology, IEA based on Bcl2l1 (Rno)
- fox-1: implicated, IMP (e2643) PMID:38362034
- T02H6.11: marker via orthology, IEA based on Uqcrb (Rno)
- cyp-34A6: marker via orthology, IEA based on Cyp2b1 (Rno), Cyp2c11 (Rno), Cyp2d1 (Rno), Cyp2e1 (Rno)
- dyc-1: implicated via orthology, IEA based on Nos1ap (Rno)
- asp-7: marker via orthology, IEA based on REN (Hsa)
- cyp-33C2: marker via orthology, IEA based on Cyp2b1 (Rno), Cyp2c11 (Rno), Cyp2d1 (Rno), Cyp2e1 (Rno)
- unc-49: implicated via orthology, IEA based on GABRB1 (Hsa)
- unc-38 (Acetylcholine receptor subunit alpha-type unc-38): implicated via orthology, IEA based on CHRNB3 (Hsa) | marker via orthology, IEA based on Chrna3 (Rno), Chrnb3 (Rno)
- inx-8: implicated via orthology, IEA based on PANX1 (Hsa)
- asp-12 (Peptidase A1 domain-containing protein): marker via orthology, IEA based on REN (Hsa)
- cdk-5: implicated via orthology, IEA based on Cdk5 (Rno)
- eat-5: implicated via orthology, IEA based on PANX1 (Hsa)
- lgc-16 (Neurotransmitter-gated ion-channel ligand-binding domain-containing protein): implicated via orthology, IEA based on HTR3B (Hsa)
- inx-1 (Innexin): implicated via orthology, IEA based on PANX1 (Hsa)
- gsk-3: marker via orthology, IEA based on Gsk3b (Rno)
- lgc-37: implicated via orthology, IEA based on GABRA5 (Hsa)
- cyp-33C8: marker via orthology, IEA based on Cyp2b1 (Rno), Cyp2c11 (Rno), Cyp2e1 (Rno)
- cyp-13A11: marker via orthology, IEA based on Cyp3a23-3a1 (Rno)
- cyp-34A9: marker via orthology, IEA based on Cyp2b1 (Rno), Cyp2c11 (Rno), Cyp2d1 (Rno), Cyp2e1 (Rno)
- asp-18: marker via orthology, IEA based on REN (Hsa)
- cyp-13B2: marker via orthology, IEA based on Cyp3a23-3a1 (Rno)
- cyp-33C11: marker via orthology, IEA based on Cyp2b1 (Rno), Cyp2c11 (Rno), Cyp2d1 (Rno), Cyp2e1 (Rno)
- atp-5: implicated via orthology, IEA based on Atp5pd (Rno)
- unc-7: implicated via orthology, IEA based on PANX1 (Hsa)
- kmo-2: marker via orthology, IEA based on Kmo (Rno)
- inx-13: implicated via orthology, IEA based on PANX1 (Hsa)
- inx-11: implicated via orthology, IEA based on PANX1 (Hsa)
- cyp-14A2: marker via orthology, IEA based on Cyp2b1 (Rno), Cyp2c11 (Rno), Cyp2d1 (Rno), Cyp2e1 (Rno)
- cyp-23A1: marker via orthology, IEA based on Cyp2b1 (Rno), Cyp2c11 (Rno), Cyp2d1 (Rno), Cyp2e1 (Rno)
- ser-1: marker via orthology, IEA based on Htr2a (Rno)
- cyp-34A1: marker via orthology, IEA based on Cyp2b1 (Rno), Cyp2c11 (Rno), Cyp2d1 (Rno), Cyp2e1 (Rno)
- gpb-1: implicated via orthology, IEA based on GNB3 (Hsa)
- cyp-33D1: marker via orthology, IEA based on Cyp2d1 (Rno)
- ntr-2: implicated via orthology, IEA based on AVPR1B (Hsa), Avpr1b (Rno); IEA based on OXTR (Hsa)
- cyp-33C3: marker via orthology, IEA based on Cyp2b1 (Rno), Cyp2c11 (Rno), Cyp2d1 (Rno), Cyp2e1 (Rno)
- cyp-35A2: marker via orthology, IEA based on Cyp2b1 (Rno), Cyp2c11 (Rno), Cyp2d1 (Rno), Cyp2e1 (Rno)
- lgc-13: implicated via orthology, IEA based on HTR3B (Hsa)
- elt-2: marker via orthology, IEA based on Gata1 (Rno)
- daf-9: marker via orthology, IEA based on Cyp2b1 (Rno), Cyp2c11 (Rno), Cyp2d1 (Rno), Cyp2e1 (Rno)
- pde-4: implicated, IMP (ok1290) PMID:38362034 | implicated via orthology, IEA based on Pde4d (Rno)
- hpk-1 (Homeodomain-interacting protein kinase 1): implicated, IMP (pk1393) PMID:38362034
- cyp-35B1: marker via orthology, IEA based on Cyp2b1 (Rno), Cyp2c11 (Rno), Cyp2d1 (Rno), Cyp2e1 (Rno)
- dach-1: marker via orthology, IEA based on Cyp2b1 (Rno), Cyp2c11 (Rno), Cyp2d1 (Rno), Cyp2e1 (Rno)
- lgc-12: implicated via orthology, IEA based on HTR3B (Hsa)
- ctl-1: marker via orthology, IEA based on CAT (Hsa)
- pdk-1: implicated, IMP (sa680) PMID:38362034
- elt-1: implicated via orthology, IEA based on GATA1 (Hsa), GATA2 (Hsa)
- sqv-7 (UDP-sugar transporter sqv-7): implicated, IMP (n2839) PMID:38362034
- gpx-5: marker via orthology, IEA based on Gpx3 (Rno)
- cyp-35D1: marker via orthology, IEA based on Cyp2b1 (Rno), Cyp2c11 (Rno), Cyp2d1 (Rno), Cyp2e1 (Rno)
- K02E10.7: implicated via orthology, IEA based on STK33 (Hsa)
- ser-4: implicated via orthology, IEA based on HTR1A (Hsa)
- cyp-13A7: marker via orthology, IEA based on Cyp3a23-3a1 (Rno)
- sad-1: implicated, IMP (ky289) PMID:38362034
- gta-1: implicated via orthology, IEA based on Abat (Rno)
- bec-1: marker via orthology, IEA based on BECN1 (Hsa)
- inx-9: implicated via orthology, IEA based on PANX1 (Hsa)
- cyp-33D3: marker via orthology, IEA based on Cyp2d1 (Rno)
- npr-24: implicated via orthology, IEA based on OPRM1 (Hsa); IEA based on OPRK1 (Hsa)
- acr-8: implicated via orthology, IEA based on CHRNB3 (Hsa) | marker via orthology, IEA based on Chrnb3 (Rno)
- jun-1: marker via orthology, IEA based on Jun (Rno)
- ntr-1 (G-protein coupled receptors family 1 profile domain-containing protein;Nematocin receptor 1): implicated via orthology, IEA based on OXTR (Hsa); IEA based on AVPR1B (Hsa), Avpr1b (Rno)
- asp-15: marker via orthology, IEA based on REN (Hsa)
- inx-3: implicated via orthology, IEA based on PANX1 (Hsa)
- inx-19: implicated via orthology, IEA based on PANX1 (Hsa)
- mpk-1: marker via orthology, IEA based on MAPK1 (Hsa)
- cyp-33E1: marker via orthology, IEA based on Cyp2b1 (Rno), Cyp2c11 (Rno), Cyp2d1 (Rno), Cyp2e1 (Rno)
- inx-17 (Innexin-17): implicated via orthology, IEA based on PANX1 (Hsa)
- lim-4: implicated, IMP (yz12) PMID:38362034
- inx-7: implicated via orthology, IEA based on PANX1 (Hsa)
- asp-1 (Aspartic protease 1): marker via orthology, IEA based on REN (Hsa)
- cyp-33C9: marker via orthology, IEA based on Cyp2b1 (Rno), Cyp2c11 (Rno), Cyp2d1 (Rno), Cyp2e1 (Rno)
- cyp-13A8: marker via orthology, IEA based on Cyp3a23-3a1 (Rno)
- ctl-3: marker via orthology, IEA based on CAT (Hsa)
- inx-12: implicated via orthology, IEA based on PANX1 (Hsa)
- srp-2: implicated via orthology, IEA based on Serpine1 (Rno)
- seb-3: marker via orthology, IEA based on Crhr1 (Rno)
- inx-18: implicated via orthology, IEA based on PANX1 (Hsa)
- dat-1: marker via orthology, IEA based on Slc6a2 (Rno)
- cat-2: marker via orthology, IEA based on Th (Rno)
- npr-11: implicated via orthology, IEA based on Npy1r (Rno)
- cyp-13A2: marker via orthology, IEA based on Cyp3a23-3a1 (Rno)
- unc-9: implicated via orthology, IEA based on PANX1 (Hsa)
- cyp-33C12: marker via orthology, IEA based on Cyp2b1 (Rno), Cyp2c11 (Rno), Cyp2e1 (Rno)
- cyp-34A5: marker via orthology, IEA based on Cyp2b1 (Rno), Cyp2c11 (Rno), Cyp2d1 (Rno), Cyp2e1 (Rno)
- ndub-7 (NADH dehydrogenase): marker via orthology, IEA based on Ndufb7 (Rno)
- che-7: implicated via orthology, IEA based on PANX1 (Hsa)
- gar-3: marker via orthology, IEA based on Chrm2 (Rno)
- egl-10: implicated, IMP (md176) PMID:38362034
- gab-1: implicated via orthology, IEA based on GABRB1 (Hsa)
- cho-1: implicated via orthology, IEA based on SLC5A7 (Hsa)
- kmo-1: marker via orthology, IEA based on Kmo (Rno)
- tbx-2: implicated, IMP (ut180) PMID:38362034
- cyp-33C4: marker via orthology, IEA based on Cyp2b1 (Rno), Cyp2c11 (Rno), Cyp2d1 (Rno), Cyp2e1 (Rno)
- cyp-13A12 (Cytochrome P450): marker via orthology, IEA based on Cyp3a23-3a1 (Rno)
- igcm-2: implicated, IMP (ok1527) PMID:38362034
- ncam-1: marker via orthology, IEA based on Ncam1 (Rno)
- inx-16: implicated via orthology, IEA based on PANX1 (Hsa)
- asp-3: marker via orthology, IEA based on REN (Hsa)
- acr-3 (Acetylcholine receptor subunit beta-type acr-3): marker via orthology, IEA based on Chrnb4 (Rno)
- C03H5.4 (Phospholipase A2): marker via orthology, IEA based on PLA2G2A (Hsa)
- asp-4: marker via orthology, IEA based on REN (Hsa)
- inx-5: implicated via orthology, IEA based on PANX1 (Hsa)
- cyp-36A1: marker via orthology, IEA based on Cyp2b1 (Rno), Cyp2c11 (Rno), Cyp2d1 (Rno), Cyp2e1 (Rno)
- cyp-33C6: marker via orthology, IEA based on Cyp2b1 (Rno), Cyp2c11 (Rno), Cyp2e1 (Rno)
- nmgp-1 (Neuronal Membrane GlycoProtein): implicated, IMP (gk144571) PMID:34816431
- gpx-3: marker via orthology, IEA based on Gpx3 (Rno) | implicated via orthology, IEA based on GPX1 (Hsa)
- cyp-35A5: marker via orthology, IEA based on Cyp2b1 (Rno), Cyp2c11 (Rno), Cyp2d1 (Rno), Cyp2e1 (Rno)
- cyp-35C1: marker via orthology, IEA based on Cyp2b1 (Rno), Cyp2c11 (Rno), Cyp2d1 (Rno), Cyp2e1 (Rno)

Further genes annotated to more specific terms (27):
cmd-1, dpy-22, npr-6, tent-5, hsp-1, snn-1, dgk-3, C05C9.1, fkh-7, fkb-6, C55C3.1, morc-1, arr-1, trak-1, cah-4, acy-2, mig-10, T19C3.5, C06E8.5, lip-1, daf-18, F01G10.10, cah-6, jac-1, nlr-1,
psme-3, crtc-1

Disease: depressive disorder
A mood disorder characterized by persistent sadness, emptiness, or irritability and decreased ability to function.
Identifier: DOID:1596
Synonyms: depression; depressive disorders; depressive neuroses; depressive neurosis; depressive syndrome; depressivity
Parent terms: is a mood disorder
Child terms with annotated genes: major depressive disorder (78)
